Organism: Danio rerio
Source: FishEnrichr library GO Molecular Function 2018
Set type: genes annotated to a Gene Ontology molecular function

Genes (13):
LOC566378, si:dkey-251i10, slc25a17, slc25a23a, slc25a23b, slc25a24, slc25a24l, slc25a25a, slc25a25b, slc25a4, slc25a42, slc25a5, slc25a6

Gene set: ATP transmembrane transporter activity (GO:0005347)
